ureteric bud formation
Homo sapiens, miEAA, miRPathDB GO Biological process mature

microRNAs (6):
hsa-miR-153-3p, hsa-miR-203a-3p, hsa-miR-3129-3p, hsa-miR-5583-5p, hsa-miR-605-5p, hsa-miR-6740-5p
